Disease: nephrotic syndrome type 10
Species: Rattus norvegicus
Database: Alliance of Genome Resources disease annotations
Description: A familial nephrotic syndrome characterized by early childhood onset that has material basis in homozygous or compound heterozygous mutation in the EMP2 gene on chromosome 16p13.
Identifier: DOID:0080386
Synonyms: NPHS10
Parent terms: is a autosomal recessive disease; is a familial nephrotic syndrome
Evidence codes: IEA electronic annotation

Associated genes (1):
- Emp2 (epithelial membrane protein 2): implicated via orthology, IEA based on EMP2 (Hsa)
